Organism: Rattus norvegicus
Source: Rat Genome Database Pathway Ontology annotations
Evidence codes: ISO sequence orthology

Genes annotated directly: ISO from SMPDB (59):
- Abcc8 (ATP binding cassette subfamily C member 8)
- Abcc9 (ATP binding cassette subfamily C member 9)
- Adrb1 (adrenoceptor beta 1)
- Agtr1a (angiotensin II receptor, type 1a)
- Atp1a1 (ATPase Na+/K+ transporting subunit alpha 1)
- Atp1a2 (ATPase Na+/K+ transporting subunit alpha 2)
- Atp1a3 (ATPase Na+/K+ transporting subunit alpha 3)
- Atp1a4 (ATPase Na+/K+ transporting subunit alpha 4)
- Atp1b1 (ATPase Na+/K+ transporting subunit beta 1)
- Atp1b2 (ATPase Na+/K+ transporting subunit beta 2)
- Atp1b3 (ATPase Na+/K+ transporting subunit beta 3)
- Atp1b4 (ATPase Na+/K+ transporting family member beta 4)
- Atp2a2 (ATPase sarcoplasmic/endoplasmic reticulum Ca2+ transporting 2)
- Cacna1c (calcium voltage-gated channel subunit alpha1 C)
- Cacna1g (calcium voltage-gated channel subunit alpha1 G)
- Cacna1h (calcium voltage-gated channel subunit alpha1 H)
- Cacna2d2 (calcium voltage-gated channel auxiliary subunit alpha2delta 2)
- Cacnb1 (calcium voltage-gated channel auxiliary subunit beta 1)
- Calm1 (calmodulin 1)
- Chrm2 (cholinergic receptor, muscarinic 2)
- Dlg1 (discs large MAGUK scaffold protein 1)
- Fxyd2 (FXYD domain-containing ion transport regulator 2)
- Hcn4 (hyperpolarization activated cyclic nucleotide-gated potassium channel 4)
- Itpr1 (inositol 1,4,5-trisphosphate receptor, type 1)
- Kcna5 (potassium voltage-gated channel subfamily A member 5)
- Kcnd3 (potassium voltage-gated channel subfamily D member 3)
- Kcne1 (potassium voltage-gated channel subfamily E regulatory subunit 1)
- Kcne2 (potassium voltage-gated channel subfamily E regulatory subunit 2)
- Kcnh2 (potassium voltage-gated channel subfamily H member 2)
- Kcnip2 (potassium voltage-gated channel interacting protein 2)
- Kcnj11 (potassium inwardly-rectifying channel, subfamily J, member 11)
- Kcnj2 (potassium inwardly-rectifying channel, subfamily J, member 2)
- Kcnj3 (potassium inwardly-rectifying channel, subfamily J, member 3)
- Kcnj4 (potassium inwardly-rectifying channel, subfamily J, member 4)
- Kcnj5 (potassium inwardly-rectifying channel, subfamily J, member 5)
- Kcnj8 (potassium inwardly-rectifying channel, subfamily J, member 8)
- Kcnk1 (potassium two pore domain channel subfamily K member 1)
- Kcnq1 (potassium voltage-gated channel subfamily Q member 1)
- Mylk (myosin light chain kinase)
- Plcb1 (phospholipase C beta 1)
- Pln (phospholamban)
- Prkaca (protein kinase cAMP-activated catalytic subunit alpha)
- Prkar1a (protein kinase cAMP-dependent type I regulatory subunit alpha)
- Ryr2 (ryanodine receptor 2)
- Scn5a (sodium voltage-gated channel alpha subunit 5)
- Slc8a1 (solute carrier family 8 member A1)
- Snta1 (syntrophin, alpha 1)
- Sntb1 (syntrophin, beta 1)
- Sntb2 (syntrophin, beta 2)
- Tnnc1 (troponin C1, slow skeletal and cardiac type)
- Tnnc2 (troponin C2, fast skeletal type)
- Tnni1 (troponin I1, slow skeletal type)
- Tnni2 (troponin I2, fast skeletal type)
- Tnni3 (troponin I3, cardiac type)
- Tnnt1 (troponin T1, slow skeletal type)
- Tnnt2 (troponin T2, cardiac type)
- Tnnt3 (troponin T3, fast skeletal type)
- Tpm1 (tropomyosin 1)
- Tpm2 (tropomyosin 2)

Pathway: timolol pharmacodynamics pathway
The pathway of timolol-target interaction and of the biochemical or physiological responses to drug. The drug is non-selective blocker of adrenergic receptor beta 1. Genetic variations can cause differences in the response of the organism to the drug.
Identifier: PW:0001741
Parent terms: is a timolol drug pathway
